Organism: Macaca mulatta
Source: Gene Ontology annotations
Aspect: biological process
Evidence codes: IBA biological aspect of ancestor; IEA electronic annotation

Genes annotated directly (2):
- CEP192 (centrosomal protein 192): involved in, IEA
- NIN (ninein): involved in, IBA

GO term: centrosome-templated microtubule nucleation
The 'de novo' formation of a microtubule, in which tubulin heterodimers form metastable oligomeric aggregates from the centrosome.
Identifier: GO:0090222
Parent terms: is a microtubule nucleation by microtubule organizing center
